Cellular Response to Nutrient (GO:0031670)
Homo sapiens, Enrichr library GO Biological Process 2026

Set type: genes annotated to a Gene Ontology biological process
Resource: http://www.geneontology.org/

Genes (12):
- CDKN2B (cyclin dependent kinase inhibitor 2B)
- CSNK1A1 (casein kinase 1 alpha 1)
- LPL (lipoprotein lipase)
- MAT2A (methionine adenosyltransferase 2A)
- MTOR (mechanistic target of rapamycin kinase)
- PDK2 (pyruvate dehydrogenase kinase 2)
- PLD1 (phospholipase D1)
- PRMT1 (protein arginine methyltransferase 1)
- RPS6KB1 (ribosomal protein S6 kinase B1)
- SAMTOR (S-adenosylmethionine sensor upstream of mTORC1)
- USF1 (upstream transcription factor 1)
- XBP1 (X-box binding protein 1)
